GSK3A (glycogen synthase kinase 3 alpha)
Homo sapiens, KEA3, STRING library

Content: functional partners from STRING

Associated proteins (2203):
APLP2, ZNF524, PHF13, LIG4, PFKFB1, ZNF784, ELK4, PALS2, RHOT2, ZBTB12, ARL13B, WAS, OCRL, BTRC, PLCB3, ZNF618, EPS15L1, OGA, WASL, CALM3, MEF2C, HES1, WNT9A, FKBP1A, TONSL,
MPP2, PPP2R2A, FRS2, MAPK10, TAF7L, UBE2T, ARRDC4, SLC2A14, CALM2, SGK2, APC2, CD84, CORIN, H4C16, PPM1A, ITSN2, PIM3, INSR, RIPK4, VPREB1, HTRA2, CHP1, WNT2B, ICAM5, PRKCH,
EGR1, WNT9B, ARL8B, ATP1A3, RBM47, HSP90B1, WWP2, BECN1, TUBGCP2, MDH2, MACF1, DLL1, MAP3K7, IGFBP1, ARMC6, UBE2B, INHBA, EIF4E1B, AACS, PTPA, TPK1, RASD2, NMT1, H3-7, PLCD1,
CYTIP, CDC34, TP53, IP6K3, LRRK1, CAMK1D, MPP7, ARSG, F11R, FOXF1, FCER2, ITPKB, STS, PRPS1L1, SLC45A4, ZMPSTE24, PTK2B, STYX, PYGB, RGS6, PTK7, RAD51B, GDF7, OAT, RGS20,
FYN, PPP2R3B, FKBP5, MAP2K2, RPL13A, HKDC1, NCKAP1L, CDC7, PIDD1, COPS8, PTPN9, WIF1, NOTCH2NLA, NUDT12, HSPB2, AXIN2, PIK3CA, FBXL19, BMAL1, H4C14, STYXL2, HCRT, MAP3K5, PRKAA2, ZNF710,
BBS5, TRMT10C, SYNRG, GFAP, MYO3A, PLCB4, ECT2L, SIN3A, GDF5, ACTL10, G6PC3, CITED2, INS, SYNJ1, STAT5A, ZNF316, HADH, INPP5E, APC, PPP1R12A, SNX1, PPP2R5C, FOXJ1, LRIT3, MAZ,
KEAP1, GDF15, DIS3L2, ABTB1, SMARCA2, TGDS, CDKN2D, CDKN3, FZD6, ACTL9, FKBP11, DYRK1B, SGTA, IL16, CLPB, PRPS2, HSF1, GDF2, SRGAP1, WDR38, A2M, SASH1, UBE2D1, DNAH12, NCSTN,
PGM5, LY9, PLEKHA7, CHEK2, RRS1, PTPN11, LSM1, MLST8, DMAC2L, PPARGC1A, DZIP1L, H3C6, FAU, PRDM16, NLRP11, ARL9, RHEBL1, DEK, PRKCG, NFKB1, CALML6, GPX5, CAND1, IQSEC2, PPP6C,
TRUB2, TSSK6, LGALS4, OCM, FKBP14, RHBDL3, ZNF526, CEP290, LEFTY1, EFCAB3, TRIM23, PGLS, PTPRQ, GRAP2, ATM, AIF1L, DLG5, MT-CO1, WHRN, RPA2, DCUN1D4, NEFH, PTH, PPM1K, TRPV1,
PFKM, FOXC1, ODAD2, TNNC2, AKT3, RAP2A, SYVN1, MELK, DAB1, SLAMF6, RPL10, UBB, DOK2, EFNA1, INPP5K, ATAD2B, FOXO3, TMED10, MDK, ATAD1, PPP6R3, PTPRF, PAIP1, CRB1, E2F5,
TSSK1B, PLA2G4A, NCDN, PUM1, COPRS, TAF9, TNKS2, DLG3, CLK4, PTPN4, UBE2J1, TRUB1, MT-ND4, ARL11, METTL1, ARHGEF11, WIPI1, EN2, PTPN7, RGS10, CAMK2D, LRP1, FOXN3, NAP1L1, ATP13A3,
FN1, RABL2B, PTPRN2, PPM1G, HGSNAT, GAS7, SKP2, LRRC4B, SKP1, HSP90AB1, GNB5, JAG2, PHF20, LRP8, RHOB, CASP8, RHOBTB1, RXRA, PGM1, DYRK4, RASL12, WDR59, FBXW2, NFATC3, SOD1,
TRPS1, NME8, PLCG2, NUP153, RERGL, ANKRD44, MATK, STK11, RABL2A, PPP2R5B, GSTM4, NCCRP1, EPHB4, PNPLA2, KLF8, TSSK3, NKD1, TGFB3, SMARCA4, ATG7, H3-5, SMARCC1, SRC, BRD2, ROR1,
PSMC3, UBE2D2, KLRD1, FZD3, HUNK, CRK, F11, AKT2, DVL2, NGFR, INHBB, VRK2, ZNF324B, SMURF2, DUSP5, PPP6R1, PIM2, PIK3CD, FOXB1, ACSM2B, ATR, ACTA2, SOS1, CTNND1, CASKIN2,
PRKAR2B, NAP1L3, MGAM, SREBF1, IGHV3-43D, ARMC3, PRKD3, RPLP1, SDAD1, RPS6KA2, VAPA, MAPK7, SLC27A4, RHOT1, TIMELESS, RGS7, DNAH7, ANKS6, CUL3, PI4KB, GPX1, INF2, SH2B2, CYFIP1, PDZK1,
WIPI2, YWHAZ, CBLC, AKT1, IDE, KIF25, FBXW7, ZNF175, FOXE1, ATF6, HES5, FGF2, WNT10A, RNF103, PTPRO, FOXM1, OTX2, TRRAP, ARL17B, ARHGAP31, PPP1CC, GNAZ, PHF20L1, PER2, HES3,
MDM2, NTRK2, ANXA5, H3-3A, RAP2C, SLC2A1, KIF22, PRKCB, STYXL1, UNC79, INVS, DKC1, FMNL1, GRB2, DKK3, TSSK2, MYSM1, KAT5, PTK2, PGK2, PAFAH1B3, DUSP3, MOS, SPICE1, BMP2,
TFB2M, KLHDC9, CTNNA1, PRKAB2, ADAP2, PDGFB, TOM1L2, PTPRE, KIFC3, GAPDHS, TBC1D4, ACACA, RHOBTB3, NGF, CNOT2, CHRNB3, LRP1B, SLC45A3, RERG, MYBL1, ARL1, RPL15, HSPA8, PLCE1, PPM1B,
CEBPZ, ACSM6, GRIP2, CDC42, AIF1, H3C4, TGFB1, PELI3, MYO9B, PDPK1, PGK1, H4C11, IL15, EPM2A, WFIKKN2, PKP4, CLOCK, RAB4A, ACSM5, GNG3, RASL11B, ALG11, UCP2, FOXE3, USP9X,
VAV1, ZBTB7A, PPP3CA, MAP3K15, HDAC2, WNT11, SFRP4, INPP5D, NFKB2, RAB11B, VEPH1, POLR3D, HK2, NHLRC1, UBE2N, DIRAS3, KIF21A, POTEE, EEF2, RAD51, H3C13, FOXD1, NOTCH3, SSH2, FOXK2,
CORO6, EFNA4, EIF4EBP2, ABI3, VEGFA, PLCL2, MAPK12, H4C3, CLK1, CABP5, RASGRP1, BRD3, PLD2, KLF4, PDZD2, MAPK4, SHC3, ARRDC1, PTPRT, RNF41, RHOC, IGF2, ZFP42, RHOQ, CASP3,
RGS12, STAT1, ZNF777, HSF4, CMSS1, IL4, PIN1, PGAM2, KIFC2, UBE2W, FKBP7, PPP2R5E, WNT8B, RIT2, UPK2, RASGRF2, POTEH, ALG1L2, SMC2, EXD2, ZNF865, SOX2, PFKFB2, PLEC, DOK5,
H4C9, MAPK6, NCK1, MTCL1, CYTH2, NPEPPS, GAK, H4C4, TNK2, OLA1, DMC1, YWHAB, GATA6, RALA, KMT2E, HERC6, YWHAQ, STAT2, LONRF2, ARL4C, HES2, DCUN1D1, MGMT, STAT3, VANGL2,
NOTCH2, PDP2, H3C11, CTU1, CDK5, HES4, CPLANE2, EZR, GNB1, SGK1, BLNK, UBE2I, PRUNE1, FOXA1, LRP5L, TSC1, REM1, NCKAP1, ARL5A, BARHL1, UBE2L6, DCAF11, MLF2, HERC5, WRN,
MOB1A, PER3, RASGEF1B, AR, MFN1, DUSP19, ATP7A, MYO15A, MAPK9, SMAD9, PXN, NAA50, ZNF282, APP, PLCD3, PTPRN, CCNG1, FIS1, LCK, PIK3CG, ALPK3, PLSCR4, CAVIN3, RSPH14, ALG9,
POTEF, MON2, SP7, MAP2K1, DHTKD1, FKBP2, CACYBP, DPP3, RAP1B, ARL4D, ACTB, FZD5, TNS2, PDK1, ETNK2, RHOD, H4C12, PPEF1, PGAM1, MAPK8IP1, AMFR, HIPK1, EGFLAM, EFCAB11, PTPN21,
HSPB3, INSL6, PKMYT1, GPX7, BRDT, TTC8, CSK, KIF17, MAPK8, NANOG, WNT4, FOXB2, EFNA3, DYNC1H1, FKBP9, SCRIB, KIF23, CABP7, KIF21B, LRRC4, PTPN13, NAP1L2, CPT1B, PFKFB4, RICTOR,
KIF3A, DPYS, CUL1, GDF11, WNT3, RIPK3, PTGDS, GRIP1, PFKFB3, NFYC, BOLA2B, DZIP1, ANKRD45, GPS1, ATIC, DLG4, PPP4C, RHOBTB2, TRIM28, RAB9B, CDK14, GABARAPL1, TNF, TAF6L, AIFM1,
FOXO6, H3C8, FHDC1, MAST1, PGAM4, NAP1L4, TGFBR2, MYC, IGF1R, RAB11A, GBX2, PAK5, CUL4B, RNF145, DNAH8, FRAT1, RALGPS1, PSENEN, SPO11, PHLPP1, MAPK15, PPP2R1A, MOSPD3, METTL2B, POTED,
UCP1, DNAH10, LEPR, CYTH1, PSMD7, RPGRIP1L, SHANK2, DVL3, ACTL8, EXOSC6, PARD6B, RPA4, DDX3X, SMAP1, NTRK3, MAPK13, PRKACA, H3C2, ABCF3, RAB14, VTA1, PTPN23, RYK, MITF, TYROBP,
ACAA1, NIM1K, UBE2E2, PRKCQ, STMN3, COX7B2, CABP1, FOXJ3, PAK3, ARHGAP1, PATZ1, DACT2, TLR10, RAB39B, YAP1, GDE1, RRAS2, SCGN, PTPRD, POU5F1, SLC2A12, DIRAS1, SLAMF1, TNS4, HGS,
ALDH18A1, UBA52, INHBE, CCNB3, ABR, PTPN12, UBE2Z, RDX, ANKRD52, PASK, EFNA2, INSRR, CYFIP2, IL1B, HES6, MAP3K2, PKN1, CH25H, FRZB, PRKCE, FOS, MAP3K20, MAPK14, DYRK2, KGD4,
SMAD1, NAP1L5, UBE2R2, BIRC6, FRAT2, CDK17, CAP2, PCYT1B, PPP3R1, DAAM1, FOXO1, DOK6, YES1, RNF139, PRKAB1, DGAT1, LRRC45, PKLR, MT-ND6, GPX3, TRIM4, STAT4, ACTG2, INPP5B, NEK2,
SMAD4, QPCT, SIN3B, ARHGAP45, CASP9, APBB1, SUFU, RPS6KB1, GYS2, SNAI1, UAP1, POTEG, RASGRF1, DOK3, CASP6, CTDSP2, OCM2, EP300, ANKRD27, EPS15, CD200, CYCS, TLE3, MYCBP, DNM2,
PINK1, GCK, FBXO42, MSTN, SEL1L, NFATC2, TRIM3, STAT6, FA2H, H4C1, DNAJC6, GAS2L1, CARD11, CDC14B, ADCK2, DNAH3, TCF7L1, BHLHE40, POTEB2, BMP8B, UBE2D3, ACSL4, MYO3B, KIF5B, CAMK1,
BBS2, GSK3B, GPX8, WEE1, ACTC1, TSC2, USP49, GYS1, ARVCF, HECTD3, JARID2, RIT1, NAIP, XRCC3, NUMB, KIF5A, AGER, UBR1, RAPGEF1, WIZ, EIF2B5, NFKBIA, RHOU, CARD10, CDH17,
IDH3G, DSTN, DNAJC27, ARL5C, WNT5B, PAK4, SFN, APBA2, SHANK1, KCNIP2, GLI2, RGS14, PTPN3, CRY1, RAP2B, HDAC1, ATF7, CSNK1G2, CRB2, CCND1, WDR6, WNT10B, FOXR2, SPRTN, IRS4,
CALM1, MUSK, TRIM27, NEK9, CLIC1, TBXT, MKRN1, MKKS, PPP1CB, MSN, GPT, ZDHHC17, FZD8, RAG2, ITPR3, POTEI, PPP2R2C, ARL16, TRAF3, PPP2R3C, MAF1, FOXI2, TRIM2, ARID1B, CUL4A,
ARRDC3, ITPKC, RGS19, NPAS2, SFRP5, HNRNPA3, EGF, WEE2, DNAH17, BAG3, DYRK3, SYNE1, CAMKK1, GPX6, IRS1, SLC2A4, CREB1, PKN3, CENPA, CDKN2C, RCAN1, GDF1, TTN, CCNB1, DNAH1,
SULT2B1, CTNNBIP1, LRFN4, AAK1, PCK2, GPN2, SIL1, E2F6, ERAS, PPP3CB, PRKAA1, TRIM26, SREBF2, AKTIP, SMAD3, FRS3, MEGF8, MAP3K11, STAT5B, RHOA, HDAC7, SMC3, PGC, VPS33B, FCER1G,
FOXQ1, TCF7L2, FGR, STUB1, PARD3, HSPBP1, PIK3C3, USB1, MESP2, ULK3, NRAS, SMO, MME, RIPK2, ARHGEF2, NFKBIB, UCHL5, PLCL1, TRAF7, CD4, TANC2, HIPK2, AMH, IRS2, NFE2L1,
PPP1R2, UBE2E3, KIF16B, NGB, HEY2, COL25A1, CABP2, RAE1, MPDZ, GLI1, DUSP2, PRR19, PIK3C2B, HDAC3, PI3, RAB37, UMPS, PPARG, SLC11A2, SRF, PARK7, EPHA2, HSFX1, MAP1B, HIPK3,
KRABD3, PPP5D1P, ADAP1, WNT3A, ACSF3, BMP7, APAF1, XIAP, UGDH, ACTL7A, ERLEC1, UBQLN1, SPTLC1, ARL10, LRGUK, DMRTC2, CDK1, LNX1, ARRB1, ABI1, ARF6, WNT5A, LAMP1, SYNJ2, AURKA,
HELT, VLDLR, HSF2, PPP2R5A, FOXN4, CLK2, PTPN6, ATXN2L, VAMP7, PTPN20, RAD51C, FKBP6, TAX1BP1, ASL, DIRAS2, CCNB2, DUSP10, EVX1, NHERF1, RPS6, PSMD13, PERP, DUSP22, NTF3, ANK1,
H4C5, CCNP, UBE2K, CD2, H6PD, CAMK2A, BAZ1B, DNAH2, NR1D1, MCL1, CAP1, FOXF2, OPRD1, SFRP1, H4C6, KLF2, FOXN1, ZNF35, DUSP29, KCTD20, PPA1, ESCO1, HSPG2, UBASH3B, LRP6,
TLR2, PRKACG, CALB2, CCNH, PATJ, ZNF646, RNF11, ANKK1, PRKAR2A, IL10, MPND, GATA2, HERC3, FMN2, CAMK2B, ATF2, TAMALIN, TLR9, EBNA1BP2, CHEK1, HMGCR, FOXA3, JAG1, WNT2, TLR7,
PTPN22, PBK, GRID2IP, PYGL, CCDC28B, AKAP8, RBX1, DYNC2H1, AZI2, GNG5, HK1, DNAL1, CSNK2A1, SLC33A1, GRK2, DPYSL3, KIF20A, SRPK2, UBE2D4, NRDC, CDC25A, FASLG, MYO7B, TNNI3K, FXR2,
MAP2K7, STK32B, BMP5, CARM1, KIFC1, APOE, JUP, GGA3, H3C12, MIB1, DUSP26, YWHAG, SSH1, CLIP4, INS-IGF2, IPMK, RYR3, LDLR, MAP3K21, CBL, ATP1A1, FEN1, MOSPD1, RAC1, SOX9,
MPHOSPH8, SCAND3, CCR2, ADRB2, ACTRT1, KIF7, DVL1, ITCH, ACTR10, PTPRS, PSMC6, EIF4E, FOXI1, PTPRU, RGS2, ATP2A1, SUGT1, NAP1L6P, UBE2C, PAG1, ROR2, TRPM7, KDM6B, RNFT2, UBE2E1,
ACTRT3, SHH, RAB25, PLD1, UBLCP1, TAB2, NLK, ATF3, COX4I1, FXR1, MAP3K13, PAK2, RGS16, RGS4, XPO6, TNS1, TXNIP, RAB9A, ILK, BBS1, ALG2, PTPRK, CTNNB1, MCM5, RAB2A,
CCNA2, SOD2, PTPRG, E2F4, CTSB, RNFT1, ALB, DNHD1, MAP3K12, RHOF, HECTD2, SASH3, SBF1, PLEKHO1, TNFRSF21, H3C1, GNB2, ESCO2, FIZ1, KDM5C, SMPD2, CSNK2B, GSKIP, LEP, UBE2U,
INHBC, CDH9, NTF4, NBR1, STK38L, CD244, MAP3K10, KIF1A, LEF1, KAT2B, ZFYVE19, ANK2, CIC, HMBS, DNAH11, STXBP5L, ZNF384, PRNP, NDUFV3, NEUROG2, SPDYA, CENPE, CREM, MAPK11, TMEM67,
MLKL, ZNF622, LRCH4, STK32C, DUSP1, HOXC10, STK40, IHH, DNMBP, UBE2H, CSNK1E, DERL3, CRMP1, ACSM1, OLFML2A, CASK, FOXN2, KLHDC2, LYN, ATG5, CEP112, ETS2, IL6, NHERF2, PPP2R2B,
PIK3R3, IGHV4-38-2, SRBD1, IGLL5, ULK1, TLR8, RPS3A, ABI2, HSFX2, GAPDH, IL2, RGS17, CHMP3, PRKAR1B, CD40, IP6K2, FGF12, CD48, RIPK1, CPT2, TMEM145, PPP1R12B, KIF5C, NR3C1, METRN,
BRD4, RAB42, SFRP2, MKRN2, INTS2, DOCK4, PLEK, CALML4, LRIT1, TNS3, TRIM32, DRG1, WWP1, SPG21, REXO2, RRAD, REM2, KLF1, SOAT1, ORMDL1, ACTA1, KCTD13, ACSM3, FKBP1C, RAB39A,
HDAC10, BMP15, KDM6A, DERL2, DNAH6, EFNB1, WDR90, SMAD2, BMP8A, KIF18B, PTPRZ1, RND3, TAF1C, MAP2K4, GAPVD1, PTPN2, INHA, FCSK, UBE2G1, VAPB, PRKCA, CSNK1G1, TTBK1, PLCH1, RESP18,
DUSP8, TSG101, AXIN1, PAK1, ZFAND2A, BRSK2, NRARP, PHLPP2, ACSM2A, PUM2, SLC33A2, SST, ARL6, LLGL1, PPM1D, A1BG-AS1, LIN37, TYR, ALDOB, PEX11B, ARRDC2, CCNI2, PSORS1C2, PLCB2, H3C3,
FOXD4L5, PRKACB, NVL, OS9, IKBKG, RGS18, TEC, PTEN, GUK1, HERC4, MAP2, DUSP4, PIGA, STRADB, ABCB9, CDH2, TIAM2, GOPC, ZNF592, MCM4, ERBB4, APH1B, PRP4K, ARF5, HTR1A,
PDZD7, FOXD4L4, RABEPK, PPP3R2, CYP19A1, COPS2, UGP2, MDH1B, PPP2R5D, MAPT, ACTBL2, DUSP13B, GEM, ABCC1, VAV3, ERBIN, BARHL2, ARHGAP44, ZGLP1, POTEM, EIF4EBP1, GATA1, SYNJ2BP, RNH1, GRK6,
CUL2, CTDSP1, CCNI, HDAC5, PPM1E, MOGS, ATP7B, AICDA, HIPK4, PI4KA, BBS12, DNAH9, FOXA2, IFT88, IL3, SAMD5, GABARAPL2, RNF126, FAM193B, KIF1C, ARHGAP29, ZNF574, H3C14, CABP4, CSNK1G3,
CDK16, YWHAH, STN1, SOS2, RASGRP2, HSPB1, PER1, MMS19, RGS5, ODC1, KIF20B, APLP1, RGS3, KIF27, USH1C, GATA3, EFNB2, PSEN2, FZD2, NOTCH1, ATP6V0C, RAB7A, RCAN2, RAD51D, RALB,
CCNO, CHKB, ACSM4, PLCD4, RAP1A, RHOJ, CDK5R1, FKBP1B, STK38, SUB1, CYTH3, CNBD2, DLG1, SLC11A1, DPYSL2, CBLL2, UBE2O, FOXL2, PP2D1, POLRMT, HFE, FAM174C, ARF3, CIB1, MSX2,
CDK6, NLRX1, TESC, PIM1, CREBBP, SYP, PPP3CC, KRAS, FOXL1, CTDSPL, TMEM47, SP1, PCNA, KIF4B, UAP1L1, PPP2R1B, BUB1B-PAK6, MAP3K14, INPPL1, ZNF653, PRPS1, PPP2CA, CDKN1B, WNT1, RHOV,
RAB2B, ZBTB22, GNG8, VAV2, KIAA1614, ZFYVE1, PSEN1, GPX2, RASL10A, CAND2, ZNF775, LRRK2, NCK2, FOXC2, NODAL, RGS21, RAB12, HDAC9, GNG4, ANKRD24, SLC7A1, TGFB2, DUSP12, MAP3K3, LGALS1,
ACAP3, TCF7, FKBP4, MYBL2, CTDNEP1, CFL1, MT-CYB, UBR5, ETNK1, PRKAR1A, RGS13, TFAM, MAPK3, ATP8A1, HMCN2, CALB1, IGHV3-15, SHC2, CNOT9, FBP1, CD81, LEFTY2, CRKL, PLCZ1, RAC3,
RASGRP3, MAP1A, DHDDS, EIF4B, GABPB1, ARID1A, ZNF319, DEAF1, PPP1CA, FOSL2, PHF23, MTOR, ASB14, ZBTB7B, FAM89B, MEF2D, IGDCC3, SLC37A4, MT-ND2, TTBK2, BCL9L, WDPCP, CAMK4, RPS9, OPA1,
TPTE, TNNC1, PRRX2, PPM1N, REL, EFNA5, TEP1, MKS1, AKAP9, FRK, INSIG1, PTPRM, COMMD4, CERS1, SH2D1B, ACSS3, POMC, PTPRA, ZNF512B, CHP2, ZNF205, SCAMP1, FZD7, BCL2L11, MAP2K5,
ALPK2, TSSK4, INSIG2, ITSN1, PSMD3, ZFAND2B, LNX2, ARRDC5, FZD1, KIF18A, BACE1, GABARAP, FNTB, G6PC1, PRDM10, CARD14, STXBP5, PRKDC, CASP2, GNB4, JAK2, LGI3, HEYL, PRKCD, GRAPL,
PSMD1, TRMT13, PPP2CB, GPT2, BMP3, NUMBL, FKBP3, CDK18, EIF4G2, HRAS, FOXD4L1, ACTR1B, SSH3, GNB1L, ECE1, PPP2R3A, RAC2, FOXJ2, UCKL1, ARHGAP27, HES7, USF2, POTEJ, FOXR1, PDP1,
UCK1, NOS3, BBS10, PDK2, PDAP1, CAMKK2, DYRK1A, NFKBIZ, BICD1, SDHA, MIB2, WNT6, TAB1, RHOH, ARL5B, PPA2, IP6K1, SAMSN1, DST, KITLG, ARCN1, FBP2, ANK3, ATP2A2, MT-CO2,
UBE2S, TLE4, CDH1, KLHDC10, RAB4B, FCGR2B, ALDOC, ALDOA, ASH2L, RPS6KA3, RASL10B, DHH, DAB2, SMAP2, WNT8A, BTBD10, PDK3, CSNK1D, CBLL1, CDC25B, MED15, FKBP15, KIF4A, TAF7, DSTYK,
TLR6, PSMA7, LOX, GOLGA6L2, TAF6, BBS4, SSBP1, BRSK1, CSNK1A1L, EFCAB9, CAT, LRP2, RABGEF1, FKBP10, RPS6KA1, GRB14, FZD4, IGHV3-11, WDR64, ANKFY1, ATP1A2, MAPK1, CHDH, STOML3, GDF6,
VRK3, MYO7A, SH2D1A, MAPKAPK2, PVALB, RHOG, FRMPD2, PLCG1, MYO10, ESR1, RGS11, CHRAC1, NFAT5, PPM1L, KIF6, ACTRT2, HP, EFCAB7, FOXI3, GNAQ, KIR2DL1, SRL, SRPK3, AKT1S1, TIAM1,
EIF2B2, SMC4, SMARCC2, FBXW11, POLR3B, GFER, E2F2, ARL4A, DDX47, HHEX, KLF16, TRIB2, TGFB1I1, LRP5, ACTR1A, ATG3, RGS1, IFNG, FDPS, ARL17A, TRIB3, DOK1, SETD5, ILKAP, SLC2A2,
MT-ATP6, PARD3B, ACTL7B, BMP10, MAP1S, ZFAND4, CLK3, EIF4E2, SNAI2, MEF2B, NTRK1, H3C7, TLR5, PTPRC, NCR1, TBX19, DOK7, KAT2A, ADAM10, SFT2D2, ACSS2, HPR, BBS7, FOXD4, CDC6,
EIF4G3, PDGFA, ZNF628, PDZD11, DNAJC10, FOXO4, BMP6, IL2RA, RALGPS2, DCAF7, ZNF358, SRD5A1, SNCA, ZBTB47, FOXD4L3, ASB13, NHERF4, HSP90AA1, FMN1, PYGM, BCL2L15, PSMA8, TBP, ARF4, TRAK2,
KIF19, RGS8, BOLA2, TBKBP1, PIK3CB, GNAO1, MAPKAPK5, MOB1B, NEDD4L, MFN2, ARRB2, DOHH, PTPRJ, PTPN5, PRKCI, FOXG1, FOXS1, RASL11A, MYCBPAP, TLE1, PIK3R2, TLR3, ACTR2, RHEB, E2F3,
E4F1, HSPA5, FOXH1, CDKN2A, HEY1, TLR1, HELZ2, MYB, GLI4, NCAM1, FOXD2, PPIF, ARL3, PPTC7, UBE2A, H3C10, PPP1R12C, RAB7B, MAP3K9, BCL3, NMT2, CDK4, NEFL, SIRT3, CALML3,
PRKCZ, ARL14, DHCR24, PARD6A, FOXD3, BPTF, MRAS, TRAP1, PDK4, MAP3K19, SRD5A2, BCKDK, POLG, THOP1, RXRB, POTEC, CNPPD1, ZBTB45, SLC2A3, NEDD4, SIRT1, CALN1, KIF1B, BCL2L1, EFCAB6,
PRKX, GLI3, SHC1, FOXD4L6, WDTC1, KLC2, SHC4, CD82, TNFSF10, PKM, YDJC, FOXK1, FBF1, DERL1, ACSL3, H4C7, H4C2, RPLP2, PLCB1, TP53RK, MRPL16, UCK2, TICAM2, NADK, IL7,
SMG1, GDF3, ACO2, YWHAE, EIF2S1, H4C15, EFNB3, ABCD1, ERBB2, HACE1, SRPK1, SLC9C2, HPCAL1, H4C13, BCL6, HDAC6, UCP3, EVX2, LRSAM1, CD8A, GCSH, VRK1, USP32, UBE2L3, RCOR3,
MCU, MYO9A, BHLHE41, CIB4, INPP5J, ACSS1, H3-3B, FZR1, MAP1LC3A, CLUH, CDKN1A, CAMK2G, DISC1, MCM7, PPEF2, BBS9, DKK1, PPM1F, COPS7A, MAP3K6, SAMHD1, ITIH4, NF1, SPATA21, BTK,
RPTOR, ZNF768, FZD10, MAP3K4, MTERF1, B3GAT3, RNF208, GNB3, PTPRR, PIK3R4, GRIA2, SIAH1, LRP4, TRAF6, GPX4, CTNND2, PNMA8B, DRC8, H3-4, SH3YL1, UBE2M, UBE3A, TRIB1, PEX6, CSNK1A1,
TBL1XR1, PEX11A, ANKRD17, NFIL3, CDC25C, ALG1, MET, PPP5C, MSX1, VASN, RAN, EN1, ARL15, IGF1, PALS1, CS, H3C15, FZD9, CHKA, BDNF, MAP3K1, PEX11G, DOK4, GDF9, DSP,
CEBPG, ABHD12, KLHDC1, SGK3, TLR4, DPY30, VPS35, CECR2, PRDM14, ARL8A, TPTE2, ACTG1, PIP5K1C, ZNF853, GATA4, SPON1, NACC1, RNF7, TFB1M, DLG2, ZNF837, APH1A, PTPRB, DAAM2, CBLB,
CCNG2, PARD6G, BMP4, EIF4G1, H4C8, CHFR, ATXN2, DNAH5, GRAP, JUN, TRIM25, SMAD5, PTPN14, UBR2, CALML5, MORF4L2, RRAS, EXOC2, AGRN, E2F1, HK3, CD180, SP8, EYS, METAP2,
FKBP8, PLCH2, RGS9, PPP2R2D, GDF10, ALG1L1P, GRIN1, GNGT2, XPO1, SMURF1, SOD3, RAD52, ANKHD1, CLIC6, RPL10L, PTPN18, DRD2, MAGI3, DUSP16, GATA5, RPS6KB2, ZNF787, ABHD17A, RND2, FMR1,
CFL2, RND1, RASD1, LONP1, DUT, RASGRP4, ARF1, STK32A, HIF1A, EGFR, TNKS, PRKN, PTPRH, DUSP15, CACUL1, EFCAB13, PTPN1, NLN, NFATC1, RPLP0, DORIP1, CRY2, SRSF1, SLC67A1, MRFAP1L1,
NCOR1, GEN1, MEF2A
